# Anencephaly

Organism: Homo sapiens
Source: Human Phenotype Ontology gene annotations

Anencephaly is a developmental anomaly characterized by a fetus that has no calvarium, with a lack of most or all of the fetus' brain tissue. Anencephaly belongs to a collective group known as neural tube defects (NTD) and is a result of the neural tube failing to close in its rostral end during fetal development.

Genes with this phenotype in their diseases (30):
- B4GAT1 (beta-1,4-glucuronyltransferase 1): muscular dystrophy-dystroglycanopathy (congenital with brain and eye anomalies), type A13 (OMIM:615287)
- B9D1 (B9 domain containing 1): Meckel syndrome (ORPHA:564, occasional)
- B9D2 (B9 domain containing 2): Meckel syndrome (ORPHA:564, occasional); Meckel syndrome, type 10 (OMIM:614175, 1/2)
- CC2D2A (coiled-coil and C2 domain containing 2A): Meckel syndrome 6 (OMIM:612284, 2/11); Meckel syndrome (ORPHA:564, occasional)
- CEP290 (centrosomal protein 290): Meckel syndrome 4 (OMIM:611134, occasional); Meckel syndrome (ORPHA:564, occasional)
- CSPP1 (centrosome and spindle pole associated protein 1): Meckel syndrome (ORPHA:564, occasional)
- DACT1 (dishevelled binding antagonist of beta catenin 1): Craniorachischisis (ORPHA:63260, very frequent)
- FUZ (fuzzy planar cell polarity protein): neural tube defects, susceptibility to (OMIM:182940)
- HOXD13 (homeobox D13): VACTERL/VATER association (ORPHA:887, occasional)
- HYLS1 (HYLS1 centriolar and ciliogenesis associated): hydrolethalus syndrome 1 (OMIM:236680, 3/56); Hydrolethalus (ORPHA:2189, occasional)
- KIAA0586 (KIAA0586): short-rib thoracic dysplasia 14 with polydactyly (OMIM:616546, 1/8)
- KIF7 (kinesin family member 7): hydrolethalus syndrome 2 (OMIM:614120, 2/4); Hydrolethalus (ORPHA:2189, occasional)
- MKS1 (MKS transition zone complex subunit 1): Meckel syndrome (ORPHA:564, occasional); Meckel syndrome, type 1 (OMIM:249000)
- NUAK2 (NUAK family kinase 2): anencephaly 2 (OMIM:619452, 3/3)
- RPGRIP1 (RPGR interacting protein 1): Meckel syndrome (ORPHA:564, occasional)
- RPGRIP1L (RPGRIP1 like): Meckel syndrome (ORPHA:564, occasional); Meckel syndrome, type 5 (OMIM:611561, 3/3)
- TBC1D32 (TBC1 domain family member 32): Alsahan-Harris syndrome (OMIM:621307, 1/7)
- TBXT (T-box transcription factor T): neural tube defects, susceptibility to (OMIM:182940)
- TCTN1 (tectonic family member 1): Meckel syndrome (ORPHA:564, occasional)
- TCTN2 (tectonic family member 2): Meckel syndrome (ORPHA:564, occasional)
- TCTN3 (tectonic family member 3): Meckel syndrome (ORPHA:564, occasional)
- TMEM107 (transmembrane protein 107): Meckel syndrome (ORPHA:564, occasional)
- TMEM216 (transmembrane protein 216): Meckel syndrome (ORPHA:564, occasional); Meckel syndrome 2 (OMIM:603194, 2/9)
- TMEM231 (transmembrane protein 231): Meckel syndrome (ORPHA:564, occasional)
- TMEM237 (transmembrane protein 237): Meckel syndrome (ORPHA:564, occasional)
- TMEM67 (transmembrane protein 67): Meckel syndrome (ORPHA:564, occasional)
- TRIM36 (tripartite motif containing 36): anencephaly 1 (OMIM:206500, 1/1)
- TXNDC15 (thioredoxin domain containing 15): Meckel syndrome (ORPHA:564, occasional)
- VANGL1 (VANGL planar cell polarity protein 1): neural tube defects, susceptibility to (OMIM:182940)
- VANGL2 (VANGL planar cell polarity protein 2): neural tube defects, susceptibility to (OMIM:182940)

Further genes annotated to more specific terms (9):
- CEP55 (centrosomal protein 55)
- ESAM (endothelial cell adhesion molecule)
- FLVCR2 (FLVCR choline and putative heme transporter 2)
- GPKOW (G-patch domain and KOW motifs)
- NDE1 (nudE neurodevelopment protein 1)
- PHGDH (phosphoglycerate dehydrogenase)
- SNRPB (small nuclear ribonucleoprotein polypeptides B and B1)
- TBX15 (T-box transcription factor 15)
- WDR81 (WD repeat domain 81)

Identifier: HP:0002323
Synonyms: Embryonic anencephaly; Fetal anencephaly; Foetal anencephaly
Parent terms: is a Aplasia/Hypoplasia of the cerebrum; is a Open neural tube defect
Child terms with annotated genes: Hydranencephaly (9)
